dITP diphosphatase activity
Xenopus tropicalis, Gene Ontology annotations

Catalysis of the reaction: dITP + H2O = dIMP + H+ + diphosphate.

Identifier: GO:0035870
Synonyms: 2'-deoxyinosine-5'-triphosphate pyrophosphohydrolase activity; deoxyinosine triphosphate pyrophosphatase activity; dITP pyrophosphatase activity
Parent terms: is a nucleoside triphosphate diphosphatase activity
Aspect: molecular function
Evidence codes: IBA biological aspect of ancestor; IEA electronic annotation

Genes annotated directly (1):
- itpa (inosine triphosphatase): enables, IEA; IBA
